Organism: Candida albicans SC5314
Source: Gene Ontology annotations
Aspect: biological process
Evidence codes: IEA electronic annotation

Genes annotated directly (1):
- CAALFM_C208060WA (uncharacterized protein): acts upstream of or within, IEA

Further genes annotated to more specific terms (7):
- CAALFM_CR00890CA (uncharacterized protein)
- MDM10 (Mdm10p)
- MIM1 (Mim1p)
- SAM37 (SAM complex subunit)
- SAM50 (SAM complex subunit)
- SAM51 (Sam51p)
- TOM7 (Tom7p)

GO term: outer mitochondrial membrane organization
A process that is carried out at the cellular level which results in the assembly, arrangement of constituent parts, or disassembly of the mitochondrial outer membrane.
Identifier: GO:0007008
Synonyms: outer mitochondrial membrane organisation
Parent terms: is a mitochondrial membrane organization
Child terms with annotated genes: protein insertion into mitochondrial outer membrane (7); mitochondrial outer membrane translocase complex assembly (4)
